Set: PMC9854375-peerj-11-14384-s003.xlsx-Up Pathway2Protein-Gene Name
Species: Homo sapiens
Database: Enrichr library Rummagene signatures
Study: PMC9854375
Set type: gene sets mined from supplementary tables of open-access papers
Resource: https://rummagene.com/

Labelled up (153):
ACSM4, ACTG1, ACTN4, ACY1, AIFM1, AKR1C1, AKR1C2, AKR1C3, AKR1C4, ALAS1, ALDH1A3, ALDOA, AMOT, APOH, ARHGDIA, ARHGEF28, ARPC4, ASPH, ATP5PO, B4GALT1, CAMK2D, CANX, CAV1, CD55, CD59,
CFL1, CHMP4B, CHMP4BP1, CKAP4, COL2A1, CREBBP, CTNNA1, CTSC, CTTN, CWC15, CYFIP1, DDB1, DDX46, DDX5, DNAJB1, DOCK1, DUSP16, EEF2, EMG1, EP300, F3, F9, FEN1, FLNA, GFPT2,
GOSR1, GOT1, GPC4, GPD2, H2AC12, H2AZ1, H2AZ2, H3C13, H3C14, H3C15, HADH, HMGB1, HNRNPA1, HNRNPA1L2, HNRNPA1L3, HNRNPC, HNRNPCL1, HNRNPCL2, HNRNPCL4, HSD17B2, HSD17B4, HSP90B1, HSP90B2P, HSPA5, HSPH1,
HYOU1, ITGA2, ITGA6, ITGB6, LAMA2, LAMA3, LDHA, LRP5, MAP2K2, MCM6, MRPL3, MRPL32, MRPS17, MYH10, NAE1, NEFL, PCBP1, PDIA3, PDIA6, PGAM1, PGAM4, PIP4K2C, PRKDC, PSMC5, PSMC6,
PSMD6, RHEB, RPA1, RPL15, RPL21, RPL26, RPL26L1, RPL3, RPL5, RPL6, RPL7, RPL8, RPN1, RPN2, RPS13, RPS14, RPS16, RPS18, RPS2, RPS6, SAE1, SDHA, SEPTIN8, SF3A1, SF3A2,
SHANK2, SHMT2, SLC3A2, SLC4A2, SPTAN1, STIP1, STT3A, STT3B, TIAM1, TKT, TMPRSS4, TTR, U2AF2, UBE3A, UMPS, UPF2, UQCRFS1, UQCRFS1P1, VCP, VDAC1, VEGFA, WARS1, WBP11, YWHAB, ZMAT2,
ZNF160, ZNF347, ZNF665
